Transcription factor: ZNF561 (zinc finger protein 561)
Species: Homo sapiens
Database: ChEA3 tissue library, adipose
Content: genes co-expressed with the factor in samples of this tissue

Co-expressed genes (300):
ZNF566, CRNKL1, RHBDD1, ASTE1, ZFP30, ZNF253, LL22NC03-80A10.6, ZCCHC9, CRACR2A, HECTD2, EEF1AKMT3, TMEM17, GOLPH3L, NOL8, TMEM38B, SETDB2, TPM3P9, ZFP2, TIMM8A, RABEPK, SPRING1, TMTC4, CHST6, DPF1, AC093616.4,
HFM1, A2ML1, RGPD8, DPY19L1P2, TIPIN, ABC13-48559800H2.1, INTS10, RASSF9, RP11-402K9.1, PIPSL, MACROD2, ALKBH2, BMPR1A, RPL14P3, EFHC2, RP11-244J10.1, KLHL4, CTC-338M12.13, RP11-475C16.1, RLIMP2, RP1-159M24.1, SPIRE1, FTH1P20, RPL37P23, RP11-176H8.3,
NEURL1, TNRC18P1, CEACAM3, SHISA7, RP11-386M24.4, ARG2, RP11-73B2.6, TMEM186, PPDPFL, TRMT6, AC006014.8, ZNF792, UBR2, USP16, CFHR1, SPATA6, TBC1D5, CYP4F11, DMC1, ZNF419, NME7, MTIF2, ZNF844, GS1-114I9.3, ATXN7L2,
POLR1F, ZNF71, LMLN, MCM8, BATF2, RLF, HEY2, LINC02210, TIFA, ANAPC10, SHQ1, HERC2P4, PTGDR, FAM53C, PEX3, CEP89, MICU3, HSP90AB3P, ZMYM4, TUBB2BP1, POLR2J4, RP11-452N17.1, CRADD, NRBF2P3, THEM4,
ZCCHC8, CDK8, CHRNA7, SMC6, MTMR9, DUOX1, ADCY10P1, SFMBT2, CH507-9B2.9, EEF1A1P6, SFXN2, SLC17A5, NEDD8-MDP1, GCOM1, LCMT1, IPO11, ANKMY2, MTMR6, NAA35, ZNF382, UEVLD, NPM1P14, LA16C-306E5.2, TTC39A, ZNF44,
AVEN, ZNF766, CDC23, RAB22A, PGF, CDK5RAP1, TRIML2, ZNF318, TESPA1, CBL, KAT14, EXOC2, EEIG2, SNX12, GABPB1, CMTM7, ZNF197, NFXL1, NOL11, RYR3, RNASEK-C17orf49, LRRC37A16P, CCDC152, CBFB, C1QTNF6,
CHST15, USP48, TAF12, VCF1, OXSR1, SMARCC1, CMC1, CARD16, RPS23P8, ASNSD1, PREPL, THADA, NDFIP2, ZNF430, ANKRD50, RAB11FIP4, SMAD5, PDLIM5, USP47, TBC1D10C, RARS1, SCYL2, GALE, IFT122, RP13-104F24.3,
MFN1, HFE, SMARCA5, NKAPD1, DCAF12, YME1L1, KCTD3, WDR20, RUBCN, PCDHGA12, DNAJC18, ZNF225, WDFY1, TGFBRAP1, ZNF227, ABRAXAS1, KLHL28, CERS5, RNMT, PTBP3, NCBP1, SPAST, DPY19L3, BCORL1, DNAJC13,
FAM149A, DPPA4, YTHDF1, BKGD, ZNF217, RAB11FIP1P1, DDX18, FKTN, SLC49A4, ZFY, TAB3, RPL36A-HNRNPH2, TNKS, NUP155, POMT2, USO1, DNAJC24, SLC35D1, ANGEL1, RC3H2, AP1G1, PAAF1, TRIQK, RBAK, TRIM14,
CHM, VPS36, LACTB, ZNF614, U2SURP, ZNF45, CDCA3, SPCS3, PHETA1, TAF2, SIX3, NRAS, ACOT9, CCNJ, NUGGC, ZNF567, ZZZ3, RSU1, PIK3R4, TAX1BP1, BBS7, ZNF623, ZNF354C, ZNF260, HELQ,
EPG5, WASHC5, RP11-507K12.1, NSUN3, ECPAS, GCA, MCOLN3, TOR4A, CHD8, GTPBP10, SNRPB2, MYNN, ZNF846, SMARCAD1, KNOP1, ZNF146, GFM2, RMP64, RNF168, CTCF, COG6, ZNF616, ADD3, TRIM22, CEBPZ,
ZMYM1, RNF115, CCNB1IP1, ZFP82, SLC35A5, EPM2A, GOLIM4, ELP2, ZRANB3, ZNF420, MBD4, ZNF184, RNF144B, HCFC2, SIRT5, INTS8, SKIC3, BUB3, SLC30A9, ZNF461, MFAP3, MBP, ANKEF1, EXOC8, FNDC3A
